Organism: Rattus norvegicus
Source: miEAA, miRWalk GO mature

microRNAs (2):
rno-miR-133a-3p, rno-miR-133b-3p

microRNA set: GO0031982 vesicle
